Organism: Homo sapiens
Source: Rat Genome Database disease ontology annotations
Evidence codes: IAGP association of genotype and phenotype

Genes annotated directly (1):
- GNAT1 (G protein subunit alpha transducin 1): IAGP from ClinVar; IAGP from OMIM; IAGP from ClinVar PMID:11095744; 3 more

Disease: congenital stationary night blindness 1G
A congenital stationary night blindness characterized by autosomal recessive inheritance that has material basis in homozygous mutation in the GNAT1 gene on chromosome 3p21.
Identifier: DOID:0110714
Synonyms: congenital stationary night blindness type 1G; CSNB1G
Parent terms: is a congenital stationary night blindness; is a autosomal recessive disease
